cholesterol embolism
Homo sapiens, Harmonizome dataset DISEASES Text-mining Gene-Disease Association Evidence Scores

A vascular disease that is characterized by blood vessel obstruction resulting from the release of cholesterol from the inside of blood vessels along the bloodstream. (Human Disease Ontology, DOID_1461)

Set type: disease
Association: gene-disease associations from automated text-mining of biomedical literature
Measurement: association by text-mining

Genes (14):
- RBMS1 (RNA binding motif single stranded interacting protein 1)
- PROS1 (protein S)
- FBXL20 (F-box and leucine rich repeat protein 20)
- PCLAF (PCNA clamp associated factor)
- PLG (plasminogen)
- SERPINC1 (serpin family C member 1)
- CRP (C-reactive protein)
- F2 (coagulation factor II, thrombin)
- PRTN3 (proteinase 3)
- ATM (ATM serine/threonine kinase)
- SERPINE1 (serpin family E member 1)
- ACE (angiotensin I converting enzyme)
- ACP3 (acid phosphatase 3)
- F3 (coagulation factor III, tissue factor)
